Organism: Danio rerio
Source: Alliance of Genome Resources disease annotations
Evidence codes: IEA electronic annotation

Associated genes (1):
- gan (gigaxonin): implicated via orthology, IEA based on GAN (Hsa), Gan (Mmu)

Disease: giant axonal neuropathy 1
An axonal neuopathy that is characterized by progressive motor and sensitive peripheral, central nervous system neuropathy, with axonal loss and giant axonal swellings filled with neurofilaments, and has material basis in autosomal recessive inheritance of homozygous or compound heterozygous mutation in the gigaxonin (GAN) gene on chromosome 16q23.
Identifier: DOID:0090068
Synonyms: GAN1; giant axonal neuropathy 1 (GAN1); giant axonal neuropathy 1, autosomal recessive; giant axonal neuropathy, autosomal recessive
Parent terms: is a autosomal recessive disease; is a Giant Axonal Neuropathy
